PATUPILONE
Homo sapiens, DGIdb

Targets (15):
- TUBA1A (tubulin alpha 1a): modulator; ChEMBL
- TUBA1B (tubulin alpha 1b): modulator; ChEMBL
- TUBA1C (tubulin alpha 1c): modulator; ChEMBL
- TUBA3C (tubulin alpha 3c): modulator; ChEMBL
- TUBA3E (tubulin alpha 3e): modulator; ChEMBL
- TUBA4A (tubulin alpha 4a): modulator; ChEMBL
- TUBB (tubulin beta class I): modulator; ChEMBL
- TUBB1 (tubulin beta 1 class VI): modulator; ChEMBL
- TUBB2A (tubulin beta 2A class IIa): modulator; ChEMBL
- TUBB2B (tubulin beta 2B class IIb): modulator; ChEMBL
- TUBB3 (tubulin beta 3 class III): modulator; ChEMBL
- TUBB4A (tubulin beta 4A class IVa): modulator; ChEMBL
- TUBB4B (tubulin beta 4B class IVb): modulator; ChEMBL
- TUBB6 (tubulin beta 6 class V): modulator; ChEMBL
- TUBB8 (tubulin beta 8 class VIII): modulator; ChEMBL
